Organism: Drosophila melanogaster
Source: FlyEnrichr library GO Biological Process GeneRIF Predicted zscore
Set type: genes predicted for the term from their co-expression with genes already linked to it

Genes (89):
- spz (spatzle)
- Xbp1 (X box binding protein-1)
- loco (locomotion defects)
- AGO2 (Argonaute 2)
- scaf (scarface)
- Jra (Jun-related antigen)
- CtsL1 (Cathepsin L1)
- cora (coracle)
- Cdc42 (Cell division cycle 42)
- egr (eiger)
- SMC1 (Structural maintenance of chromosomes 1)
- Arf1 (ADP ribosylation factor 1)
- l(2)gd1 (lethal (2) giant discs 1)
- CDase (Ceramidase)
- AlaRS (Alanyl-tRNA synthetase)
- Sara (Smad anchor for receptor activation)
- Gp93 (Glycoprotein 93)
- Pvr (PDGF- and VEGF-receptor related)
- SCAR (SCAR)
- CycY (Cyclin Y)
- blanks (blanks)
- zfh1 (Zn finger homeodomain 1)
- Rab11 (Rab11)
- ena (enabled)
- aop (anterior open)
- Vps16A (Vacuolar protein sorting 16A)
- Uvrag (UV-resistance associated gene)
- cpa (capping protein alpha)
- Exo84 (Exocyst 84)
- Ge-1 (Ge-1)
- step (steppke)
- kuz (kuzbanian)
- sqh (spaghetti squash)
- tsh (teashirt)
- Cyfip (Cytoplasmic FMR1 interacting protein)
- Pak3 (Pak3)
- Rab6 (Rab6)
- Swip-1 (Swiprosin-1)
- spi (spitz)
- Septin2 (Septin 2)
- EndoGI (Endonuclease G inhibitor)
- MAPk-Ak2 (MAP kinase activated protein-kinase-2)
- ncd (non-claret disjunctional)
- cindr (CIN85 and CD2AP related)
- LKRSDH (Lysine ketoglutarate reductase/saccharopine dehydrogenase)
- Dark (Death-associated APAF1-related killer)
- CG3251 (uncharacterized protein)
- Gale (UDP-galactose 4'-epimerase)
- Pi3K92E (Phosphatidylinositol 3-kinase 92E)
- Myo31DF (Myosin 31DF)
- Rac1 (Rac1)
- Arp3 (Actin-related protein 3)
- RhoGAP18B (Rho GTPase activating protein at 18B)
- CaBP1 (calcium-binding protein 1)
- mbf1 (multiprotein bridging factor 1)
- unc-5 (unc-5)
- Sec6 (Secretory 6)
- ppk28 (pickpocket 28)
- Hipk (Homeodomain interacting protein kinase)
- Gr61a (Gustatory receptor 61a)
- Rip11 (Rab11 interacting protein)
- Cul4 (Cullin 4)
- pnr (pannier)
- drk (downstream of receptor kinase)
- PPO3 (Prophenoloxidase 3)
- Shc (SHC-adaptor protein)
- Pat1 (Protein interacting with APP tail-1)
- ush (u-shaped)
- Src42A (Src oncogene at 42A)
- scf (supercoiling factor)
- dos (daughter of sevenless)
- Madm (MLF1-adaptor molecule)
- gammaCOP (Coat Protein (coatomer) gamma)
- fs(1)Yb (female sterile (1) Yb)
- JhI-21 (Juvenile hormone Inducible-21)
- Opa1 (Optic atrophy 1)
- Tbce (Tubulin-binding cofactor E)
- Moe (Moesin)
- Vang (Van Gogh)
- mst (misato)
- Hem (HEM-protein)
- Pngl (PNGase-like)
- yata (yata)
- RNaseZ (Ribonuclease Z)
- Manf (Mesencephalic astrocyte-derived neurotrophic factor)
- pnt (pointed)
- SREBP (Sterol regulatory element binding protein)
- cpb (capping protein beta)
- Strica (Ser/Thr-rich caspase)

Gene set: protein glycosylation (GO:0006486)
